Organism: Mus musculus
Source: DoRothEA, low-confidence levels D and E
Confidence scale: A (highest, curated) to E (lowest, predicted from motifs or co-expression)

Confidence E, positive mode of regulation (738):
Tkt, Kars1, Ccny, B4galt6, Esyt2, Mx2, Mpc2, Inpp5j, Chd5, Lrit3, Cfap70, Scp2, Tmem139, Ptgr1, Ceacam9, Ndufaf4, Sdsl, Ank3, Tradd, Fn3k, Actn3, Sec14l4, Atf1, Esrra, Slc35g3,
Slc27a6, Dazap2, Rabgap1l, Synj2bp, Ncam1, Acsl6, Ggt6, Iqch, Marcksl1, Ube2s, Or6b1, Cfap46, Pln, Aifm1, Chst9, Gipr, Obp2b, Rsph6a, Ssmem1, Pcca, Clec4g, St3gal6, Pam, Ccs, Zfp46,
Acss1, Rpn1, Syne1, Crygs, Atp5f1a, Myh14, Dedd2, Rxrg, Sipa1, Slc9a1, Med13, Frem2, Prkaa2, Ss18l1, Klf12, Polr3e, Fbrsl1, Cyp39a1, Blnk, Duoxa1, Tmco4, Gatb, Clk4, Ppargc1a, Frmd6,
Klhl10, Fgf9, Ace2, Srxn1, Rasal3, Idi1, Lrrc7, Tmprss3, Tex9, Cds1, Nedd4l, Defb22, Gabra2, Pcnx2, Plod2, Idh2, Tsnax, Scoc, Trpm3, Apoe, Dusp10, Ceacam15, Mpped2, Ndrg2, Shank1,
Tmem269, Zscan2, Ankrd24, Nwd1, Cdh2, Lmo7, Magi1, Dand5, Deptor, Btn2a2, Lrrc2, Atp1b2, Batf, Zfp821, Zfp3, Enpp5, Ppp1r16b, Dapk3, Erlin2, Dsg2, Dnah9, Ncf4, Bpifb1, Rnf40, Ak3,
Ces2c, Oxt, Itgb6, Hacl2, Mink1, Ces2g, Nipal3, Tnr, Pwwp3b, Pclo, Stpg2, Map3k15, Spag9, Rnf128, Zdhhc24, Lrig2, Dnajc5b, Klhl31, Or13d1, Sh3bp5, Jak1, Cyp2j13, Pde11a, Plcl1, Pdha1,
Itgam, Ndufa8, Mxra8, Btk, Fbxl17, Fut9, Ces2e, St6galnac5, Twist1, Nlrc5, Scn3a, Slc30a3, Psmc3ip, Zfp322a, Myo7a, Tspan12, Myh13, Myo6, Fzd4, Fli1, Prdx3, Magi3, Pacsin1, Defb34, Cobl,
Bmp7, Cxxc4, Mgat4b, Eln, Dbt, Flna, Tmprss2, Rilpl1, Syt2, Sucla2, Depdc5, Rara, Capn11, Il1rn, Asb5, Cenpi, Nlrc3, Lrrc1, Fermt1, Slc25a12, Ehhadh, Slc16a7, Acp3, Epcam, Ces2b,
Mecr, Mageb18, H3c10, Ttc16, Acat1, Mtmr6, Mx1, Bcl9l, Edaradd, Eya1, Mapk10, Zfp957, Pgc, Crb2, Clcn3, Btd, Rab1b, Fam193b, Myh7b, Ccdc78, Tmem178b, Catsperb, Fer1l5, Slc25a4, Mrps25,
Aurkc, Hpcal1, Capn9, Asb16, Cnot10, Slc9a2, Limk2, Spag16, Nudt12, Wtap, Rnf150, Ugt2a3, Epm2a, Pde4c, Ugt8a, Paip2b, Eda2r, Cds2, Taf7l2, Scn2b, Fbxo31, Crym, Mapda, Xylt1, Rab30,
Smpx, Elapor1, B4galnt3, Mib1, Scube3, Or8b4, Or5c1, Oc90, Astn1, Rassf6, Dph3, Cdh20, 6430571L13Rik, Fxyd4, Mroh7, Loxhd1, Lyve1, Adipor1, E2f2, Lrrc8d, Egf, Defb15, Rgs6, Thrap3, Slc4a4,
Gpt2, Ckmt2, Spg11, Grap2, Ldhb, Tcf20, Zfp608, Nadk, Pde6b, Epn3, Or13j1, Rbpms2, Matn1, Akain1, Lgals9, Chrd, Rcan1, Samd4, Gstt2, Cxcr1, Plxnb3, Lmod3, Steap2, Myot, Tab3,
Esrrb, Tsga10, Unc5b, Memo1, Cdc25b, Lrrc27, Erbb3, Stk33, Adgra2, Ltf, Dnajb13, Krt73, Paqr7, Cubn, P2ry6, Synpo, Wdr93, Cpne5, Dip2c, Obp2a, Adcy2, Ppp1r3e, Emc4, Il33, Mlst8,
Rhpn2, Camk2b, Fam181a, Wdr72, Cyp4f18, Pglyrp2, Osbpl10, Zfp369, Plxna4, Runx1t1, Ggnbp2, Wdfy3, Adamts19, Mapkap1, Dcaf10, Eva1a, Afg1l, Xkr6, Ndufb3, Emp3, Ptpn4, Lsm12, Lpar3, Aldh6a1, Sf3b1,
Or51f1d, Vdac3, Camta1, Pcm1, Mfsd2b, Pgcka1, Aup1, Or9q2, Abca7, Hdac7, Reep1, Adgrv1, Pin4, Sfi1, Atp10b, Luzp1, Cdh16, Gatm, Pik3c2b, Mrap2, Rab36, Aoc2, Ralgps1, Myrf, Cd53,
Ncmap, Tenm3, Rxrb, Map2, Glb1l, Xk, Prom1, Tas2r144, Ap1b1, Taf7l, Rpl36al, Krt8, Cpne1, Akap6, Enpep, Abhd1, Ppp5c, Timm8b, Apobec2, Wfdc10, Slc5a8, B3gat1, Cd99l2, Slc38a9, Prkcz,
Rims2, Mylk, Atp6v0d1, Ccdc68, Nipsnap2, Msn, Hprt1, Niban1, Tmem74bos, Fndc7, Tbcel, Fscn2, Ripk3, Spx, Atp1b1, Pip5k1b, Sorbs2, Mocs2, Osbpl9, Isoc1, Dennd5a, Astn2, Pdgfrb, Msi2, Cripto,
Dnah12, Dmrta1, Dnah3, Cd22, Gkap1, Folr1, Pes1, Abhd3, Dpy19l4, Ctps1, Gtf2ird1, Aldh1a1, Abcg1, Acss2, Adcy5, Pex39, Asah1, Pola2, Spink5, Pkia, Slc41a3, Nnt, Ak9, Gabrb1, Auh,
Cyp2j9, Camk2n1, Fbrs, Dmtn, Ptgr2, Fblim1, Dok2, Herpud1, Kctd1, Scyl1, Dmxl2, Cadps2, Gjb1, Rnf44, Epdr1, Cracr2b, Unc5d, Snx21, Serpina1f, Pygl, Tgm5, Cep76, Chchd2l2, 2610528J11Rik, Nbea,
Caps2, Arhgap28, Ibtk, Nrxn1, Lcn4, Ckmt1, Pgghg, Slc60a1, Wnk2, Krtap11-1, Rttn, Trmt1, Nmt2, Got1, Rap1gap, Lingo1, Smarcd3, Pdgfra, Oprl1, Itgax, Tmem161b, Nr0b1, Clybl, 4930550C14Rik, Spsb4,
Homer2, Syp, Frrs1l, Hcrtr1, Nkapd1, Ankdd1a, Galnt14, Prkn, Mypop, Slc5a9, Exoc1, Nr3c2, Fgf12, E130308A19Rik, Gnal, Emilin3, Shisa5, Sil1, Esf1, Chrm2, Slc2a12, Wwc2, Hspa9, Ptgir, Aldh1a7,
Or5m3b, Plch1, Trim2, Rps6ka1, Ttyh1, Slc16a13, Serpind1, Sh2d4b, Cldn8, Chpt1, Cimap1d, Ppm1l, Sec11a, Tnik, Bin2, Marchf11, Kcne4, Myrip, Or5m3, Tenm4, Uqcrc2, Slitrk5, Scgn, 2700049A03Rik, Cep295nl,
Cacna2d1, Wdr35, Rab20, Hint1, Slc5a1, Gk, Gpd1l, Gcnt2, Pfkm, Tnnt1, Cmbl, Dglucy, Shank2, Csrp3, Sec14l1, Abcd2, Itsn1, Gcnt7, Tut1, Vwa8, Atp6ap2, Clmb, Lrig1, Hibadh, Tenm2,
Cacna1e, Rimkla, Or51f1, Mfsd6l, Farsa, Usp50, Siae, Rnf43, Ces2f, Ppfibp2, Iqgap2, Nceh1, Arf1, Hhatl, Lrrtm3, Gpr155, Tgm2, Mdh1, Xxylt1, Ndufs1, Dlec1, Arhgef6, Myo18a, Vcf2, Kcnn3,
Uqcr10, Palm, Aifm3, Mbd3l1, Faxc, Wscd2, Ermp1, Katnbl1, Esrp1, Arfgef3, Akap19, Hadhb, Focad, Gsto2, Xkrx, Ripor1, Tbc1d4, Helz, Plekhh1, Rimklb, 2610028H24Rik, Lekr1, Aqp4, Obsl1, Pias2,
Sspn, Trmt44, Zmynd12, Rxfp4, Chi3l1, Slc4a3, Ndufa5, Sptbn4, Nlrc4, Anks1b, Eif4ebp1, Nsrp1, Spib, Adamtsl1, Sgsm1, Sirt6, Afp, Mgat4a, S100a5, Dym, Abcb9, Epha10, Sh3bp5l, B3galnt1, Suclg1,
Sh3gl2, Sdhd, Cox6c, Dcdc2a, Trf, Rs1, Dnph1, Zc3h12d, Limch1, Kmt2e, Gosr1, Phf6, Rbm17, Acadsb, Etv1, Ccdc8, Bnc2, Lrp1b, Ces2a, Cables2, Cap2, Slc7a4, Pabpc4l, Htr4, Pla2r1,
Neto2, Set, Frmd3, Brpf3, Mdn1, Zfp110, Asb11, Kcnip4, Ube3a, Megf10, Sulf1, Ankar, Klhl7, Clstn1, Star, Slc9a7, Colq, B3galt2, Dmd, Aldh5a1, Npr1, Zyg11b, Fam47e, Nucb2, Pdhx,
Pdcd4, Chrm4, Tsfm, Rgs4, Kif21a, Slc4a11, Prkar2b, Traf5, Casq2, Slc1a1, Pi16, Coro2b, Ano5, Sgcg, Pecr, Th, Heatr5a, Thra, Thsd4, Cntrl, Tuba4a, Sorl1, Cntn1, Ooep, Col6a1,
Ccdc141, Ndufs2, Slc22a23, Rasgrp2, Atp5mc3, Ppp1r26, Mtf2, Nlrp10, Liph, Tmem182, Rbfox1, Or51f1e, Hagh

Transcription factor: Esrrg (estrogen-related receptor gamma)
